Organism: Homo sapiens
Source: Gene Ontology annotations
Aspect: biological process
Evidence codes: IDA direct assay; IEA electronic annotation

Genes annotated directly (1):
- TGFBR3 (transforming growth factor beta receptor 3): involved in, IDA PMID:14557487

Genes annotated directly: involved in, IEA (4):
GHSR, HSP90AA1, SRD5A1, SRD5A2

Further genes annotated to more specific terms (10):
- NOTCH1 (notch receptor 1)
- GATA1 (GATA binding protein 1)
- GCLM (glutamate-cysteine ligase modifier subunit)
- SCX (scleraxis bHLH transcription factor)
- EDN1 (endothelin 1)
- FSHR (follicle stimulating hormone receptor)
- EDNRA (endothelin receptor type A)
- POR (cytochrome p450 oxidoreductase)
- GCLC (glutamate-cysteine ligase catalytic subunit)
- INHBA (inhibin subunit beta A)

GO term: response to follicle-stimulating hormone
Any process that results in a change in state or activity of a cell or an organism (in terms of movement, secretion, enzyme production, gene expression, etc.) as a result of a follicle-stimulating hormone stimulus.
Identifier: GO:0032354
Synonyms: response to follicle stimulating hormone stimulus; response to follicle-stimulating hormone stimulus; response to FSH stimulus
Parent terms: is a response to gonadotropin
Child terms with annotated genes: cellular response to follicle-stimulating hormone stimulus (10)
